# Sodium channels epithelial (SCNN)

Organism: Homo sapiens
Source: HGNC gene groups

References: PMID:26772908.

Members (4):
- SCNN1B (sodium channel epithelial 1 subunit beta)
- SCNN1A (sodium channel epithelial 1 subunit alpha)
- SCNN1G (sodium channel epithelial 1 subunit gamma)
- SCNN1D (sodium channel epithelial 1 subunit delta)

Identifier: HGNC group 185
Parent terms: subgroup of Sodium channels; subgroup of Ligand gated ion channels
